Trametes maxima: curated Gene Ontology annotations
Source: UniProt-GOA
Evidence codes: EXP inferred from experiment; IDA direct assay; TAS traceable author statement

copper ion binding (molecular function, GO:0005507)
- D0VWU3 (Laccase): enables, IDA PMID:16944230

hydroquinone:oxygen oxidoreductase activity (molecular function, GO:0052716)
- D0VWU3: enables, EXP PMID:16944230; enables, EXP PMID:17012782

oxidoreductase activity (molecular function, GO:0016491)
- D0VWU3: enables, IDA PMID:16944230

extracellular region (cellular component, GO:0005576)
- D0VWU3: located in, IDA PMID:16944230; located in, EXP PMID:17012782

lignin catabolic process (biological process, GO:0046274)
- D0VWU3: involved in, TAS PMID:16944230
